ILF3 (interleukin enhancer binding factor 3)
Homo sapiens, TransmiR v3, ChIP-seq

Level 1: binding at a predicted promoter (11):
hsa-mir-12136, hsa-mir-130b, hsa-mir-301b, hsa-mir-3138, hsa-mir-3609, hsa-mir-4761, hsa-mir-5087, hsa-mir-5188, hsa-mir-6077, hsa-mir-6796, hsa-mir-6859-2

Level 2: binding at a promoter supported by high-throughput data (19):
- hsa-mir-1226
- hsa-mir-1273c
- hsa-mir-1273d
- hsa-mir-1306
- hsa-mir-30c-1
- hsa-mir-30e
- hsa-mir-320a
- hsa-mir-324
- hsa-mir-3618
- hsa-mir-4639
- hsa-mir-4646
- hsa-mir-4651
- hsa-mir-5695
- hsa-mir-5697
- hsa-mir-612
- hsa-mir-6514
- hsa-mir-6766
- hsa-mir-6816
- hsa-mir-6866
